GO term: L-glutamate transmembrane transport
Species: Sus scrofa
Database: Gene Ontology annotations
Description: The directed movement of L-glutamate across a membrane by means of some agent such as a transporter or a pore.
Identifier: GO:0015813
Parent terms: is a L-glutamate import; is a L-alpha-amino acid transmembrane transport
Child terms with annotated genes: L-glutamate import across plasma membrane (4)
Aspect: biological process
Evidence codes: IBA biological aspect of ancestor; IEA electronic annotation; ISS sequence or structural similarity

Genes annotated directly (3):
- ARL6IP5 (ADP ribosylation factor like GTPase 6 interacting protein 5): involved in, ISS
- SLC1A4 (solute carrier family 1 member 4): involved in, IBA
- SLC25A12 (solute carrier family 25 member 12): involved in, IBA

Genes annotated directly: involved in, IBA; IEA (5):
- SLC1A6 (solute carrier family 1 member 6)
- SLC1A7 (solute carrier family 1 member 7)
- SLC25A22 (solute carrier family 25 member 22)
- SLC1A1 (solute carrier family 1 member 1)
- SLC25A13 (solute carrier family 25 member 13)

Genes annotated directly: involved in, IEA (12):
- SLC3A1 (solute carrier family 3 member 1)
- SLC1A2 (solute carrier family 1 member 2)
- SLC7A11 (solute carrier family 7 member 11)
- SLC38A6 (solute carrier family 38 member 6)
- SLC1A3 (solute carrier family 1 member 3)
- SLC17A7 (solute carrier family 17 member 7)
- TTYH3 (tweety family member 3)
- TTYH2 (tweety family member 2)
- SLC7A13 (solute carrier family 7 member 13)
- SLC17A8 (solute carrier family 17 member 8)
- SLC1A5 (solute carrier family 1 member 5)
- SLC17A6 (solute carrier family 17 member 6)
